ETS1 CH12LX MM9
Mus musculus (genes given as human orthologs), ChEA3, ENCODE ChIP-seq library

Content: genes bound by the factor in one ENCODE ChIP-seq experiment

Putative targets (1664):
IKZF5, DENND5A, TMPPE, RASGEF1B, TFB1M, TRIM2, RSRC2, ERCC1, NIBAN2, NACA, PIGP, RNASEL, ARHGEF2, PARP1, USP16, LHFPL7, ITPKB, PSME2, KLHDC3, PIK3R1, PRDX6, TNIP1, ARID1B, FGL2, PISD,
HPGDS, IRF2BPL, PSMA5, DRAM2, SRSF11, PAQR8, COA4, EIF4EBP2, HAUS8, PSAP, SLC35E2A, C2CD2L, LAMTOR1, ARHGAP22, KDM5B, HPRT1, IGBP1, PPAN, TCOF1, TMEM176B, BLVRA, LAX1, SHMT1, HMGN5, BBS7,
SEC24B, LPIN1, BAX, TFB2M, UQCC2, CBX8, C1QB, GGPS1, FLI1, PIGB, NAA60, SOD1, STXBP5L, NRTN, FLVCR1, SEMA7A, RXRB, CD79A, IL1R2, LSM2, GALK1, C7, PELP1, CNTRL, STAT2,
BST2, RBMX, PNPLA8, CDK4, LMF1, STRAP, PIKFYVE, MTBP, CENPL, COX14, PIP4K2A, SIVA1, ERICH1, GGACT, NLRX1, SWAP70, EOGT, GOLGA1, RNF138, NSUN4, H2BC4, UTP14A, CINP, TOR1AIP1, TMEM60,
CD151, TBPL1, KPNA3, PTPN3, DSCC1, ITGA3, KLHL6, TRIB2, ABCA1, IFNAR1, ZNG1A, DRC11, WAS, AFG2B, MIR191, INTS6L, BCL11A, ARHGAP19, MVP, RASAL1, RTF2, MCM2, TUBGCP6, HSPE1, TMEM106B,
HEXB, TATDN1, NELFE, IQGAP3, TUBB2B, PDK3, CMTM8, UGGT1, RPE, PRR12, PCDHB10, ABL2, MTX1, TTC19, FANK1, FADS6, SNRPC, SNX17, INPPL1, UBE3B, MPHOSPH10, ANTXR2, S1PR2, CLK2, AFF4,
ADCK5, TNIP2, GORASP1, ACYP1, NEU1, SPATA6, ARHGAP30, MAPK6, SF1, TOMM22, PAICS, AKAP10, SHLD2, LEMD3, SENP3, EPN1, ORC5, SLC43A3, UBE2Z, EIF2AK2, MND1, MDC1, SF3B4, PKP2, CCL4,
DUS2, ELP2, PHF7, CNP, DCP1A, SLC35A3, EIF3D, ANXA11, ALDH9A1, MAFF, SLC28A2, DECR2, MBTPS2, GZMA, IL10RB, CNOT2, SAC3D1, THSD1, SLC10A3, ARMC10, RBM3, LMNA, KIF21B, EXOC5, SIRPA,
PLCL1, CMAS, MYSM1, PHYKPL, RHOF, TUBB2A, TSFM, MYL12B, PTPN2, DAXX, STEAP4, WHR1, S1PR1, TFE3, FOXRED1, DIABLO, TAX1BP3, GIN1, PEX3, SLC14A1, NUBP1, FUNDC2, SLC35A1, HNRNPH1, CCRL2,
HAT1, CEP72, IFI35, CCDC9, HSPD1, BCL2L11, ERCC6L, SNX32, MOV10, UBE4A, DDX20, THOC1, UBR2, DUSP1, ABI2, YARS1, DNAJC8, EID1, GATD1, GTF2A1, CD81, PMEPA1, PHC3, CASP7, TRIM35,
CHCHD5, IFI30, HOMER3, DARS2, RPUSD4, ATF6B, KLC1, DUSP10, FOXS1, PTGS2, COG1, GPATCH4, TCN2, VPS52, LBR, FANCD2, RNPEP, TTLL7, TNRC6A, PDXK, TXNDC16, FASTK, CD83, HINT3, METTL25B,
PHGDH, ASB13, DNAI4, FAM110A, TUSC2, TLR9, STK38, RAB11B, INPP1, LENG9, RARA, PGBD1, JMJD6, NFX1, DGKZ, HMGN3, PRR3, HMGXB3, GHITM, GDPGP1, DUSP11, IRGC, TCF4, GCLC, CLCN7,
GADD45A, TMCO4, NUDT18, NDRG1, CEBPZ, THRB, BLM, GEMIN6, PANK3, EPG5, CACFD1, CSGALNACT1, MASTL, IGSF9, CYTH1, MED6, CSRP1, YJU2, ABHD11, GGT7, ACSL3, RASSF2, MILR1, TGIF2, SMPD1,
DCAF5, CTSZ, PGM2, GSTM4, APBB1IP, ATF6, PBXIP1, CD80, ARL5B, ERAP1, LIPG, FMR1, GLB1, GNPTG, CDC14A, AP2B1, KCTD11, GOLGA5, P2RX1, IFIH1, RINL, SLC66A2, PANX1, KAT6A, SEC24A,
MPZL3, ZDHHC3, MPHOSPH8, CHRAC1, KLHL21, RBAK, SENP5, CDC73, MAP1LC3A, AP5Z1, SLC39A7, CTDSP2, MCFD2, YWHAH, AFF3, STK38L, TMEM140, GPN3, FBXL17, ESM1, SLC38A12, MBD1, TAF3, FBXL20, PPIG,
RASGRP4, ASPH, CASTOR2, WDR62, KRAS, SOS1, MTMR1, MED15, ACOD1, REM2, RRAS2, TLN1, RABEPK, EIF2D, YLPM1, SGO1, XRCC3, SYAP1, RNF2, ATXN1L, MIIP, TNRC6C, H2AC6, LDLRAD4, GAR1,
LDB1, NINJ2, RFTN1, CSN3, CIBAR2, UROD, RPS27L, ARL5C, TM9SF3, LARP7, TRPM7, ARID2, NDUFS5, ARMC7, FAM107B, DNASE1L3, JAK1, GAPT, HTT, RAB9A, LIN9, NHERF1, KCTD5, VPS51, APEH,
MAGT1, ATL2, TELO2, UBXN6, DDX28, GABPA, EIF2B4, SPI1, RNASE6, BBC3, EIF2AK1, PSIP1, SYNE2, SLC2A6, PPP1R15A, ZC3H10, NDUFB8, RPS19BP1, PHF21A, DHX40, LY96, IL12RB1, GNE, GYPC, DDX5,
MRPS33, OXNAD1, COMMD7, MS4A7, ATAD2, GBP7, NINL, TEX10, COPS7A, ORC4, CRAT, GNL3, TCF25, TSPYL3, NCAPG2, C2CD5, RSAD2, SLC75A1, CLCN6, MAP3K11, EEF1A1, IL17A, PIAS1, NDUFAF7, UBE2F,
EPSTI1, TBC1D7, NDUFA7, CD79B, DTX3L, RPS6KB2, SLC9B2, MACROH2A1, ATP6V1E1, NOLC1, TRAIP, CTU2, NR1H2, SRRM2, PSD4, KBTBD7, PMS1, NDE1, ADHFE1, PRKN, CCR10, BZW2, ETV3, B3GALT4, RASAL3,
VPS29, GPR174, NVL, MEIOB, SNRNP35, ADK, HAUS2, ANP32A, RPL18, IL25, HNRNPR, ARHGAP1, MRPL2, NDC80, DHX16, IFIT1, SS18, ATP7B, APRT, STRIP1, TUBG2, CBX6, CUX1, SLX1B, ST6GAL1,
PTGES3, FGD2, FGFRL1, FERMT3, CSDE1, CSTF2, DNAAF4, SHPK, MAD2L1BP, MMUT, DHODH, F2R, RPL22L1, SPTAN1, POM121, PBRM1, RPS28, ZMIZ1, RAB4B, TMEM87B, CDK2, CBR3, CCNDBP1, TIMM50, SPRR1A,
PACRG, ELOVL6, CXCR3, NME3, TFG, MSL3B, POLR1HASP, PSMB8, SAMD4A, DIMT1, LRIG2, ZSWIM7, ABHD16A, ETV1, FKBP15, MYH9, SFT2D2, UAP1L1, MYC, TBC1D13, IL12RB2, SLC39A6, BNIP1, PTPN23, HCFC1R1,
NTHL1, LRRC32, GLIPR2, ATOSB, SETX, CAMK1D, VPREB3, PPCS, RPL36, THRAP3, MED20, SOWAHC, RAB8A, CHURC1, PTPN7, SPG11, RAVER1, ZPBP, MCRS1, AVL9, PAF1, SEMA3B, PTER, TRIM56, ZC3H18,
GPSM1, NOCT, CCNO, XPNPEP1, TFEB, CDC42EP5, ANK2, ANAPC1, CASP9, MANBA, TNFSF14, ECHDC3, IGF2R, RPP38, UXT, BNIP3, MNDA, PDF, PITPNC1, LMBR1L, TBCCD1, VPS33A, GSS, FAM43A, PDGFA,
SLAMF8, FUCA2, ORMDL1, IFT172, HMGA1, TPP1, BMP8A, AAAS, ETV4, PROX1, TSPAN13, KCTD10, DMXL2, NPTN, CNTROB, TUBB3, FERMT1, ATP6V0C, GEMIN5, CDCA4, ZFP36, ITGB2, BSND, MYADML2, CRAMP1,
PTPN6, DOK1, FMN2, CCNT1, PLXNA3, AP4E1, ZNF276, PRELID1, ADARB1, ZFP62, ARPC1A, HCCS, MSMO1, TRA2A, GTPBP6, PTPA, HILPDA, STOML1, CAAP1, ZMAT1, DNAH1, LGALS3BP, FRA10AC1, UBE2M, UVSSA,
USP20, AKNA, ZNF148, PHF1, RNF6, RASGRP2, PARP10, RELB, TRAF2, CD68, XRCC6, UBAP2L, POLR3G, FAM50A, LPP, LENG8, NAP1L2, DHX32, KATNBL1, ISLR2, EBI3, ACOX1, CASP8AP2, MAPK3, CD96,
PKIB, CMTM7, NEUROG1, CLDN9, HHEX, POLR2I, NCAPH, DENND1C, SNAPC4, EP300, BUB1B, OTOGL, HAVCR2, MAFK, CALM1, RHEBL1, TAF8, ST7L, ABCD1, ETNK2, NFATC1, NAGK, F3, EPRS1, TNFRSF1B,
SELPLG, SF3B1, NHLRC3, ARHGAP45, RNF41, CD22, UTP23, PPARD, COQ7, IFNGR1, TEX9, SAMD9L, SMAD3, LRRC58, RGS9, NOTCH2, ATP6V1C1, RPL23A, ING3, GPRC5A, CHKB, EP400, PAK3, SH3BGRL3, GAB3,
UBIAD1, CCM2, AIFM2, FOS, ARFGAP1, ARHGAP18, BET1, SEPTIN10, NAF1, SLC7A1, NFKBID, GIPC3, TTC9C, SLC15A4, INO80C, RASA1, GPRASP1, EDF1, CWC25, SURF2, ARAP1, ATPAF2, ADAT2, TIGIT, MCCC1,
TLE6, PPARGC1B, DPH3, ACO1, TRIM25, CCZ1, RGS2, PPP1CB, TNFAIP6, NCBP2, HYI, ETS1, TMEM203, PACC1, DLL1, SUSD1, CHCHD1, CYBB, DCAF4, PHB2, GMFB, RAB33B, CCR1, SEPTIN6, BSCL2,
VPS37A, FAHD2A, ZMYM6, DHRS7, RALB, TMEM86A, KIF3B, MORC3, PEX11B, PIM3, GGTA1P, RENBP, HES6, SNRPA, CRY2, ULK2, POLE4, IL9R, MON1A, SLA2, NCF4, ITPRIPL1, MFSD2A, CDK7, CKS1B,
PRC1, STX8, TMEM183A, NR4A1, NDUFA10, NRAS, BCL6, EMD, TRAPPC6B, PLIN2, BCL2L13, CYLD, RPS16, ANXA6, NDUFS6, HUS1B, ARMC8, TANK, AP5S1, SYNE3, GPKOW, HDAC5, MAVS, LAPTM4B, DHX35,
MAPKAPK3, PHLDA3, ERLIN1, OGFOD2, PDLIM2, RAB24, KMT5A, NHP2, NDUFB9, COX7A1, SLC16A10, SURF6, CD52, EMG1, PIK3CG, CCHCR1, BRWD3, SECISBP2, NAA15, DOLK, NSMCE4A, MED17, H2AZ2, CD320, AMER1,
ARHGAP26, SS18L1, ENDOU, BHLHA15, ABTB3, ITM2B, RAPGEF6, VPS33B, YPEL4, NAT10, BTF3L4, RSL1D1, ATAD1, PAFAH1B3, NUP188, NDOR1, ZDHHC9, CD70, SLC35A2, POLR3D, ARMCX3, SELENOK, SACK1G, BTN2A2, CNKSR3,
ATP5F1A, RAB5A, LAMP1, NEDD9, NOP9, CHEK1, CCR6, ZC3H4, ALG8, MVB12B, RAB30, PAIP2B, MMGT1, RAD51C, ARID5A, LRRC40, INKA1, TMEM176A, GSDMD, TPR, HSP90AB1, SSX2IP, HCFC2, KCNAB3, PIGO,
CSF1, GTF2H1, IL17C, PSME1, PSMB3, PIGM, ABCC4, ABRA, HDLBP, JMY, MBNL1, CXCR5, C12orf57, PRKAB1, GBP4, SIRAL1, OLA1, FXR1, ABHD6, CALM2, SECISBP2L, TOMM34, ADAMTS10, WWTR1, POLG2,
SCAMP3, TCF19, TICRR, CCDC59, IL2RB, RNH1, SKP2, SPAG4, TAPBPL, RINT1, SRPRA, CSE1L, PRXL2A, REEP2, MAN1B1, ARL15, DUSP28, CENPQ, ABCA6, NDUFA1, PCGF2, PRPF38A, ALDH2, PYURF, RNF103,
SGCD, DVL2, ALKBH5, RAD9B, PSMA7, WDR90, PYHIN1, GIMAP7, CTSC, DR1, EMP3, MSRB1, MSRB2, TXNL1, IRGQ, MCM6, LRP11, SLC35D1, EPS15, GLUL, ARL8B, SIDT2, ELOVL5, RABEP2, GEM,
GTF3C1, SLC9A8, NQO2, RBL1, RSBN1, TECPR2, RAC1, NFKB2, CSTB, CRIP2, HSPA14, MIR759, GRAMD1A, CEPT1, GRIPAP1, CCDC167, ACBD3, RAB31, FURIN, DDX60, RNF115, FIS1, INSR, SLF2, SIL1,
SLC25A11, NOP53, CORO7, PDZD2, CCNE2, DLST, HCLS1, HINFP, GBP6, RBM48, NOL8, CD53, CLIC5, RABIF, MEA1, TGFBRAP1, CNST, TMEM120B, CACUL1, PGGHG, C1GALT1C1, ORC1, OSBPL1A, WDFY4, SURF1,
MDP1, DBT, TIMM10, PEX6, PAMR1, ZNHIT6, ECHDC2, YIF1B, CERS2, RABGGTA, SPR, ATIC, NFKBIB, VTI1B, TNFRSF8, XAF1, AP5B1, DPP9, SLAMF9, CD300LF, CRIPT, HIF1A, NUP160, LMBRD1, IRGM,
RING1, KLC2, LRP10, ZHX1, ZBTB33, KLHL14, LSM14B, HEYL, ARMCX5, MRPL12, IBA57, CLNS1A, SLC35G1, TTC21A, PTEN, GPATCH2L, SNUPN, LOXL4, PRKAG1, BCL7B, EXOSC8, KCNK5, GPM6A, MIR212, CEP57,
GRAP, G3BP2, APBB3, SLC22A15, ISG20L2, SNX8, ERCC6, EMC3, DUSP22, DXO, JPX, ENTPD1, AAK1, TTC17, MCRIP1, CACNB4, USP19, AHSA2P, TBC1D23, IDO1, TUT1, RO60, TENT5C, GPR19, SYF2,
FAM114A2, AP3B1, SEPHS2, TRERF1, ANKS1A, NCDN, PHTF1, MTREX, ZYX, SNX11, DAP3, DMP1, MRPS10, PSMB4, CREB3, SMARCA4, RFESD, CTLA4, UBXN11, COX18, ACADSB, VPS37B, HFE, OTULINL, IFRD1,
USP45, RPS6KC1, GCH1, CMPK2, TNFSF9, ATAD2B, GATAD2A, ACVR2A, VPS9D1, BCL7A, DUS3L, EMP1, NOC4L, CDC42, TLNRD1, NEUROG3, CMC1, MICU1, MTMR6, CAPZA1, SPHK1, FAM220A, CDT1, EIF4A1, TBL3,
ITPKC, KDM2A, DNAJA4, ANKRD11, MTA2, IFI27L1, PLGRKT, AURKB, SPHK2, AP1G1, GALC, DCTPP1, PSMB9, UQCC1, RMND5B, TAP1, CCR7, TOP1, R3HCC1L, ATP6AP2, PRSS41, HIGD2A, BLOC1S4, CEP68, DDIT4L,
MYL12A, DNAJB2, DHRS9, ZNF394, RALGAPA1, CHSY1, VGLL4, ITGB3, MIR142, CLCA3P, ASCC3, MMP10, IQGAP1, DDX51, TRIM27, ING4, PPP4R3A, FBXO44, CCNJ, HSD17B2, BTG1, ACKR3, TRAM1, LPAR2, GPD1L,
TPM4, NABP1, MLYCD, CCNK, SIAH2, RPL39, MRPL47, SLC15A3, DOK3, ZEB2, HSD17B8, NTAN1, SPIN4, DYNLRB1, HSD11B1, MAGEB3, MGRN1, MRPL14, SYNRG, ACY1, MIER1, FLT3, SLC25A12, XRN1, CDKL1,
FAM124B, GARIN5A, ILK, TMED3, A4GALT, UBE2H, OGFR, EZR, SMCHD1, TRIM37, RUNX3, SLC35A4, LTA, TFRC, IGF1, TMEM126B, EMC10, NFKB1, MIR9-2, NUP54, BMF, IL17RA, NEK1, SLC25A29, AARS2,
KLHL24, METTL25, HECTD3, DENND4A, EDEM1, ABCF1, ATXN7L1, RPPH1, ERI2, SMIM14, TMEM198, TINF2, SERINC5, CLTA, PTPRS, EXOSC7, ANAPC5, CAPRIN2, HNRNPLL, NEMP2, CCN4, TMEM50A, GCSH, CD5, RB1CC1,
BLTP3B, DHRS1, UBA7, HPS1, MPC1, CLPP, AP5M1, IFRD2, SH3TC1, PIGQ, CLIC4, ZBTB38, KLK4, PHF8, CDKN1A, BABAM2, ARFGEF2, OLFML3, PEX2, CUL7, DAGLB, TMEM63B, PIGC, ANKRD12, WDR43,
MRPS34, SSRP1, CHD9, LAG3, HEXA, CSTF3, KIDINS220, TBCB, SENP1, GON4L, IQCB1, UQCRB, PLEKHM3, ANKRD55, VWA5A, PIM2, PARP4, RNU12, PRPF3, ARNT, NKIRAS1, TSR2, EML6, ERF, PCYT1A,
COPA, RASGRP3, TBC1D24, SH3GLB1, ERGIC2, TMEM144, ISY1, IST1, MAP4K1, JTB, BYSL, FUS, MEAF6, MADCAM1, RBM18, ATG5, HCFC1, XDH, RHOG, ZSWIM8, WDR27, POU2AF1, GGA1, N4BP3, FBLIM1,
EXTL2, RNF166, SMIM3, LEKR1, CCL3, RNF135, SOCS3, CHMP5, SLC25A20, SCARB2, MED29, CDNF, OCIAD2, MFAP3, GLRX, INPP4A, EXOC3L1, SEMA4C, RAD9A, UBXN4, GDI2, FAHD1, CLIP1, SLC31A1, FBXO36,
CUL5, TMEM33, NRAP, MRPL38, POLA1, IRAK2, USP51, QSOX2, ZDHHC17, BAG6, DCK, ACTR2, ARPC3, GLOD4, TOMM20, SLC66A1, PLK4, ZFAND2A, RAB10, CAST, SOD2, DOT1L, JMJD4, MRPS18A, NOP16,
ATP9B, CPAP, RCSD1, KXD1, RRN3, SYNJ2, ORMDL3, PPIP5K2, TMEM9B, RMDN3, POMP, CCNH, CIB1, TTC7A, CHIT1, LRRC57, ZFP64, FBL, POLR3C, PSTPIP2, MRM3, RPL23, MESD, ADAM10, LUC7L,
NT5C, U2AF1, YWHAG, DPAGT1, VPS45, RPL41, ARRDC2, PLD4, PPAT, YPEL3, ANXA5, SIT1, MPLKIP, ZFP41, ELMO1, DLAT, RSU1, AMDHD2, RBM47, IRF2, RBCK1, METTL22, ZCCHC2, FNTA, MRPL4,
RNF34, SH2D2A, TPM3, OCIAD1, EEF1AKMT2, TMUB2, CCDC38, SRSF1, TNFSF13B, CCR4, GIGYF2, GNGT2, CFAP20, TMEM71, CLK4, CD44, SDR39U1, TCEANC, RRP1, SRPK3, GTF2IRD2, SUB1, TSACC, DCLRE1C, MRM1,
GOLGA3, SYVN1, FDXR, ICAM4, NRM, PLK2, SFXN3, SLBP, MSH5, UBC, SASH3, MCM9, MRPS27, TSC2, MBD5, TAF1, ACAT1, PLA2G6, LMBRD2, HELZ2, TRIM11, TEF, SEC16B, BCOR, RRP36,
NXPE3, DUSP16, GAPDH, DNAJC13, TRIM8, RSL24D1, SP100, YTHDF3, CCDC22, LOXL1, GID4, TPI1, DCAF17, CTSO, PRKD2, NUDT6, SLAIN2, ANKRD33B, APP, BAK1, DIO1, TMUB1, TXN2, SNX5, ACER2,
SAMSN1, DMTF1, EIF5A, NPAT, HSPA12B, RGS1, CASP8, AGBL2, EIF4E2, YTHDF2, POLD3, BCL2, IL2RA, MFSD8, NR1D2, TMEM17, ANKRD40, CHEK2, LAMTOR4, RAC2, ARB2A, METTL23, G2E3, DVL3, RPF1,
ST3GAL1, SNN, FZD5, TM9SF2, METTL14, TYW5, SMPDL3B, TBC1D15, STK35, ABCB6, PNRC1, RGCC, IL18RAP, CDK20, SKIC2, ARFIP1, HELZ, ILF3, CERCAM, TCEAL9, CDK5RAP1, ATP6V1H, MOB3C, ARPC5, VPS18,
TRNT1, GAA, LNX2, DGUOK, LYRM1, COPRS, GZF1, CTH, LMCD1, IDUA, SNRNP200, CMSS1, THAP7, PDCL3, MYNN, PLCL2, SCIMP, PRKAB2, FDX2, DLEC1, GPSM3, TTC32, CLIC1, PER2, MOSPD1,
ZBTB9, STARD5, DNAJC1, ATAT1, EHD3, KCNK10, ETF1, GLS, BMI1, PROX2, CCND3, TAX1BP1, SERHL, HNRNPUL2, WDR5, MX1, STUB1, MOB2, ARPC2, LYL1, AXIN1, PMVK, PARP14, BPI, TMEM14A,
PLEKHA4, ZMYND12, RAB20, HEMK1, MARS1, CHPF, RPL27, ALDH3A2, UBAP2, NCF1, LAT, INAFM1, CCDC91, SAFB2
